# response to estradiol

Organism: Homo sapiens
Source: Harmonizome dataset GO Biological Process Annotations 2015
Set type: biological process

Any process that results in a change in state or activity of a cell or an organism (in terms of movement, secretion, enzyme production, gene expression, etc.) as a result of stimulus by estradiol, a C18 steroid hormone hydroxylated at C3 and C17 that acts as a potent estrogen. (Gene Ontology, GO_0032355)

Genes (96):
- GPX1 (glutathione peroxidase 1)
- CCNA2 (cyclin A2)
- STRN3 (striatin 3)
- MAPK15 (mitogen-activated protein kinase 15)
- MMP15 (matrix metallopeptidase 15)
- FOXA1 (forkhead box A1)
- BID (BH3 interacting domain death agonist)
- NR2F2 (nuclear receptor subfamily 2 group F member 2)
- EGFR (epidermal growth factor receptor)
- TNFRSF1A (TNF receptor superfamily member 1A)
- TGFB1 (transforming growth factor beta 1)
- CCN2 (cellular communication network factor 2)
- STAT3 (signal transducer and activator of transcription 3)
- CCDC62 (coiled-coil domain containing 62)
- CD38 (CD38 molecule)
- BAD (BCL2 associated agonist of cell death)
- NQO1 (NAD(P)H quinone dehydrogenase 1)
- GPX4 (glutathione peroxidase 4)
- TACR1 (tachykinin receptor 1)
- SLC6A1 (solute carrier family 6 member 1)
- PDGFRB (platelet derived growth factor receptor beta)
- IHH (Indian hedgehog signaling molecule)
- IGFBP2 (insulin like growth factor binding protein 2)
- MYOD1 (myogenic differentiation 1)
- NCOA1 (nuclear receptor coactivator 1)
- MSX2 (msh homeobox 2)
- AQP4 (aquaporin 4)
- ESR1 (estrogen receptor 1)
- TACR3 (tachykinin receptor 3)
- RARA (retinoic acid receptor alpha)
- RAMP2 (receptor activity modifying protein 2)
- ALDH1A2 (aldehyde dehydrogenase 1 family member A2)
- BDH1 (3-hydroxybutyrate dehydrogenase 1)
- IL10 (interleukin 10)
- GJB2 (gap junction protein beta 2)
- CRYAB (crystallin alpha B)
- ADCYAP1R1 (ADCYAP receptor type I)
- ZNF703 (zinc finger protein 703)
- CDKN1B (cyclin dependent kinase inhibitor 1B)
- CALR (calreticulin)
- SERPINA1 (serpin family A member 1)
- WNT8B (Wnt family member 8B)
- CASP9 (caspase 9)
- CRHBP (corticotropin releasing hormone binding protein)
- SLC25A36 (solute carrier family 25 member 36)
- DUSP1 (dual specificity phosphatase 1)
- NRF1 (nuclear respiratory factor 1)
- ANXA1 (annexin A1)
- PTEN (phosphatase and tensin homolog)
- OXTR (oxytocin receptor)
- OXT (oxytocin/neurophysin I prepropeptide)
- BMP7 (bone morphogenetic protein 7)
- SSTR2 (somatostatin receptor 2)
- WFDC1 (WAP four-disulfide core domain 1)
- SSTR1 (somatostatin receptor 1)
- RUVBL2 (RuvB like AAA ATPase 2)
- SFRP1 (secreted frizzled related protein 1)
- ASS1 (argininosuccinate synthase 1)
- KCNJ11 (potassium inwardly rectifying channel subfamily J member 11)
- SSTR5 (somatostatin receptor 5)
- RAMP3 (receptor activity modifying protein 3)
- IGF2 (insulin like growth factor 2)
- SLC34A1 (solute carrier family 34 member 1)
- FGF10 (fibroblast growth factor 10)
- SLC6A4 (solute carrier family 6 member 4)
- SOCS2 (suppressor of cytokine signaling 2)
- GPER1 (G protein-coupled estrogen receptor 1)
- MYOG (myogenin)
- ARNT2 (aryl hydrocarbon receptor nuclear translocator 2)
- PTCH1 (patched 1)
- COL1A1 (collagen type I alpha 1 chain)
- WNT7A (Wnt family member 7A)
- HTR6 (5-hydroxytryptamine receptor 6)
- H2AZ1 (H2A.Z variant histone 1)
- KAT5 (lysine acetyltransferase 5)
- PTGS2 (prostaglandin-endoperoxide synthase 2)
- TXNIP (thioredoxin interacting protein)
- HTR5A (5-hydroxytryptamine receptor 5A)
- AREG (amphiregulin)
- CYP1A2 (cytochrome P450 family 1 subfamily A member 2)
- PDGFB (platelet derived growth factor subunit B)
- PDGFA (platelet derived growth factor subunit A)
- SSTR3 (somatostatin receptor 3)
- SLC34A2 (solute carrier family 34 member 2)
- OGG1 (8-oxoguanine DNA glycosylase)
- CASP8 (caspase 8)
- TH (tyrosine hydroxylase)
- STAT5B (signal transducer and activator of transcription 5B)
- UCN (urocortin)
- DHH (desert hedgehog signaling molecule)
- CTNNB1 (catenin beta 1)
- TFF1 (trefoil factor 1)
- HCAR1 (hydroxycarboxylic acid receptor 1)
- RNF14 (ring finger protein 14)
- GH1 (growth hormone 1)
- ETS1 (ETS proto-oncogene 1, transcription factor)

Link: http://amigo.geneontology.org/amigo/term/GO:0032355
